# nucleoside transmembrane transporter activity (GO:0005337)

Organism: Homo sapiens
Source: miEAA, GO Annotations indirect mature

microRNAs (214):
hsa-miR-940, hsa-miR-1301-3p, hsa-miR-7106-5p, hsa-miR-20b-5p, hsa-miR-4703-3p, hsa-miR-4270, hsa-miR-6754-5p, hsa-miR-6743-5p, hsa-miR-26b-5p, hsa-miR-1321, hsa-miR-3688-5p, hsa-miR-6513-5p, hsa-miR-373-3p, hsa-miR-185-5p, hsa-miR-544a, hsa-miR-5197-5p, hsa-miR-4745-5p, hsa-miR-29a-3p, hsa-miR-5089-5p, hsa-miR-6790-3p, hsa-miR-3065-3p, hsa-miR-887-5p, hsa-miR-640, hsa-miR-4731-5p, hsa-miR-4481,
hsa-miR-6721-5p, hsa-miR-433-3p, hsa-miR-5683, hsa-miR-676-3p, hsa-miR-127-3p, hsa-miR-548ac, hsa-miR-3194-5p, hsa-miR-3663-5p, hsa-miR-6788-5p, hsa-miR-6888-3p, hsa-miR-6131, hsa-miR-520e-3p, hsa-miR-6773-3p, hsa-miR-548as-3p, hsa-miR-4709-5p, hsa-miR-328-5p, hsa-miR-302a-3p, hsa-miR-449c-5p, hsa-miR-548d-3p, hsa-miR-6077, hsa-miR-302c-3p, hsa-miR-29b-3p, hsa-miR-548al, hsa-miR-4253, hsa-miR-1185-2-3p,
hsa-miR-1225-5p, hsa-miR-4731-3p, hsa-miR-424-5p, hsa-miR-4644, hsa-miR-421, hsa-miR-526b-3p, hsa-miR-4768-3p, hsa-miR-3122, hsa-miR-3130-3p, hsa-miR-520b-3p, hsa-miR-2467-3p, hsa-miR-512-3p, hsa-miR-4514, hsa-miR-1910-3p, hsa-miR-4802-3p, hsa-miR-4739, hsa-miR-548t-3p, hsa-miR-4449, hsa-miR-6807-5p, hsa-miR-4693-3p, hsa-miR-3612, hsa-miR-1224-3p, hsa-miR-6799-5p, hsa-miR-202-5p, hsa-miR-4692,
hsa-miR-4478, hsa-miR-548ap-3p, hsa-miR-335-5p, hsa-miR-4790-3p, hsa-miR-195-5p, hsa-miR-545-3p, hsa-miR-372-5p, hsa-miR-93-5p, hsa-miR-2682-5p, hsa-miR-302e, hsa-miR-4773, hsa-miR-6516-5p, hsa-miR-4728-5p, hsa-miR-520h, hsa-miR-6849-3p, hsa-miR-520c-3p, hsa-miR-6821-3p, hsa-miR-1251-3p, hsa-miR-1-3p, hsa-miR-4306, hsa-miR-5589-5p, hsa-miR-450a-1-3p, hsa-miR-4281, hsa-miR-4789-5p, hsa-miR-30c-2-3p,
hsa-miR-4793-3p, hsa-miR-3913-5p, hsa-miR-486-3p, hsa-miR-3688-3p, hsa-miR-15a-5p, hsa-miR-4722-5p, hsa-miR-1261, hsa-miR-6856-5p, hsa-miR-3133, hsa-miR-6780a-5p, hsa-miR-20a-5p, hsa-miR-503-3p, hsa-miR-4510, hsa-miR-4801, hsa-miR-497-5p, hsa-miR-6511a-5p, hsa-miR-4649-3p, hsa-miR-520a-3p, hsa-miR-548bb-3p, hsa-miR-4275, hsa-miR-215-3p, hsa-miR-7156-3p, hsa-miR-519d-3p, hsa-miR-106a-5p, hsa-miR-373-5p,
hsa-miR-7-5p, hsa-miR-4756-5p, hsa-miR-6779-5p, hsa-miR-4524b-3p, hsa-miR-6133, hsa-miR-1185-1-3p, hsa-miR-4688, hsa-miR-520d-3p, hsa-miR-548an, hsa-miR-767-5p, hsa-miR-6129, hsa-miR-432-3p, hsa-miR-616-5p, hsa-miR-1827, hsa-miR-17-5p, hsa-miR-107, hsa-miR-6758-5p, hsa-miR-619-5p, hsa-miR-1910-5p, hsa-miR-186-5p, hsa-miR-149-3p, hsa-miR-4450, hsa-miR-6506-5p, hsa-miR-16-5p, hsa-miR-765,
hsa-miR-6785-5p, hsa-miR-302d-3p, hsa-miR-4743-3p, hsa-miR-497-3p, hsa-miR-3671, hsa-miR-6130, hsa-miR-24-3p, hsa-miR-4506, hsa-miR-6848-3p, hsa-miR-6857-5p, hsa-miR-6883-5p, hsa-miR-548z, hsa-miR-124-3p, hsa-miR-302b-3p, hsa-miR-1245b-3p, hsa-miR-196a-3p, hsa-miR-6797-5p, hsa-miR-6893-5p, hsa-miR-1249-5p, hsa-miR-30b-3p, hsa-miR-34b-5p, hsa-miR-378a-5p, hsa-miR-7845-5p, hsa-miR-6808-5p, hsa-miR-3689a-3p,
hsa-miR-3166, hsa-miR-4784, hsa-miR-665, hsa-miR-106b-5p, hsa-miR-1244, hsa-miR-4470, hsa-miR-4445-3p, hsa-miR-3150b-3p, hsa-miR-15b-5p, hsa-miR-6127, hsa-miR-5047, hsa-miR-1324, hsa-miR-548aa, hsa-miR-1193, hsa-miR-3689c, hsa-miR-1273h-5p, hsa-miR-383-3p, hsa-miR-6838-5p, hsa-miR-4441, hsa-miR-3689b-3p, hsa-miR-4667-3p, hsa-miR-371b-5p, hsa-miR-3682-5p, hsa-miR-490-5p, hsa-miR-30c-1-3p,
hsa-miR-3714, hsa-miR-650, hsa-miR-548h-3p, hsa-miR-372-3p, hsa-miR-371a-5p, hsa-miR-1277-5p, hsa-miR-520g-3p, hsa-miR-29c-3p, hsa-miR-6843-3p, hsa-miR-3929, hsa-miR-6862-5p, hsa-miR-7160-5p, hsa-miR-103a-3p, hsa-miR-4695-5p
